Set: mmu-miR-544-3p
Species: Mus musculus
Database: Enrichr library miRTarBase 2017
Set type: experimentally supported targets of a microRNA
Resource: http://mirtarbase.mbc.nctu.edu.tw/

Genes (11):
B2m, Bcas2, Ccdc85b, Cdh20, Chml, Dcun1d3, Dusp8, Hnf1a, Prkce, Septin9, Tgm5
